GO term: histone H4R3 methyltransferase activity
Species: Homo sapiens
Database: Gene Ontology annotations
Description: Catalysis of the reaction: S-adenosyl-L-methionine + (histone H4)-arginine (position 3) = S-adenosyl-L-homocysteine + (histone H4)-N-methyl-arginine (position 3). This reaction is the addition of a methyl group to the arginine residue at position 3 of histone H4, producing histone H4R3me.
Identifier: GO:0044020
Synonyms: histone H4KR3 methylation; histone H4R3 arginine methylase activity; histone methylase activity (H4-R3 specific); histone methyltransferase activity (H4-R3 specific); histone-arginine N-methyltransferase activity (H4-R3 specific)
Parent terms: is a protein-arginine N-methyltransferase activity; is a histone H4 methyltransferase activity
Aspect: molecular function
Evidence codes: IDA direct assay; IEA electronic annotation; IMP mutant phenotype; ISS sequence or structural similarity

Genes annotated directly (5):
- PRMT5 (protein arginine methyltransferase 5): enables, IDA PMID:18404153; IDA PMID:22143770; IMP PMID:25284789; ISS; 1 more
- PRMT7 (protein arginine methyltransferase 7): enables, ISS; IEA
- PRMT3 (protein arginine methyltransferase 3): enables, IDA PMID:39513743
- PRMT6 (protein arginine methyltransferase 6): enables, IDA PMID:18079182
- PRMT1 (protein arginine methyltransferase 1): enables, IDA PMID:11448779; IMP PMID:25284789
